PMC3146625__F1
Homo sapiens, Harmonizome dataset PFOCR Pathway Figure Associations 2024

Schematic overview of the steroidogenic pathway (Pathway Figure Optical Character Recognition, )

Study: PMC3146625
Link: https://pfocr.wikipathways.org/figures/PMC3146625__F1.html
Set type: pathway
Association: protein-pathway associations extracted from figures in published literature
Measurement: association by literature curation

Genes (15):
AKR1C3, HSD17B4, FASN, UGT2B15, CYP11A1, STAR, SRD5A1, HSD17B3, HSD3B2, AMACR, CYP17A1, AKR1C1, AKR1C2, UGT2B17, HSD17B2
